ventriculomegaly - cystic kidney disease
Drosophila melanogaster, Alliance of Genome Resources disease annotations

A syndrome characterized by onset in utero of dilated cerebral ventricles and microscopic renal tubular cysts that has material basis in homozygous or compound heterozygous mutation in the CRB2 gene on chromosome 9q33.3.

Identifier: DOID:0111625
Synonyms: congenital nephrosis-cerebral ventriculomegaly syndrome; cystic kidney disease with ventriculomegaly; VMCKD
Parent terms: is a autosomal recessive disease; is a hydrocephalus; is a syndrome; is a cystic kidney disease; is a Ventriculomegaly
Evidence codes: IEA electronic annotation

Associated genes (1):
- crb (crumbs): implicated via orthology, IEA based on CRB2 (Hsa)
